# WAY-354635

Organism: Homo sapiens
Source: Probes & Drugs

Targets (4):
- ALDH1A1 (aldehyde dehydrogenase 1 family member A1): biochemical pActivity 4.4
- KDM4E (lysine demethylase 4E): biochemical pActivity 4.45
- L3MBTL1 (L3MBTL histone methyl-lysine binding protein 1): biochemical pActivity 4.65
- MAPT (microtubule associated protein tau): biochemical pActivity 5.0
